Organism: Homo sapiens
Source: Enrichr library BioPlex 2017
Set type: proteins that physically interact with the named protein or belong to its complex
Resource: http://bioplex.hms.harvard.edu/

Genes (36):
CHCHD10, ZBTB2, SARM1, TAB1, CPA5, PARN, MAP3K7, KLHL7, CDK5RAP1, RNF113A, LUZP1, BRIP1, C1QL4, MKRN2, TAB2, SOAT1, U2AF1, TPP2, PNMA5, HDAC1, MAP7, OSBPL1A, GLE1, PLEKHG6, CIMAP1C,
ZC3H18, NUP42, KCTD3, DTL, ZBTB25, ZFC3H1, LENG9, ODAPH, TNFRSF10A, NR3C2, NR2E1

Set: C9orf41
